APOL4 (Homo sapiens): relations recorded in curated interaction databases

APOL4 interacts with LNX1 (IntAct/BioGRID) [PMID 25416956]; NFYC (IntAct/BioGRID) [PMID 32296183]; TFAP2C (IntAct) [PMID 24835590].